# miRNA-mediated gene silencing by inhibition of translation

Organism: Drosophila melanogaster
Source: Gene Ontology annotations
Aspect: biological process
Evidence codes: IBA biological aspect of ancestor; IDA direct assay; IEA electronic annotation; IMP mutant phenotype

An RNA interference pathway in which microRNAs (miRNAs) block the translation of target mRNAs into proteins. Once incorporated into a RNA-induced silencing complex (RISC), a miRNA will typically mediate repression of translation if the miRNA imperfectly base-pairs with the 3' untranslated regions of target mRNAs.

Genes annotated directly (18):
- mir-14 (mir-14 stem loop): involved in, IMP (has input Drice) PMID:12725740
- jub (Ajuba LIM protein): involved in, IBA
- mir-12 (mir-12 stem loop): involved in, IDA PMID:26930655
- me31B (maternal expression at 31B): involved in, IMP PMID:17178403; IDA PMID:21267420
- mir-1003 (mir-1003 stem loop): involved in, IDA PMID:17589500
- mir-184 (mir-184 stem loop): involved in, IDA (has input pck; has input ttk; has input sinu; has input Nrx-IV; has input CG12880) PMID:17893677
- mir-let7 (let-7): involved in, IDA (has input wech) PMID:17671087
- mir-ban (bantam): involved in, IDA (has input hid) PMID:17893677
- mir-276a (mir-276a stem loop): involved in, IDA (has input InR) PMID:37702106
- mir-277 (mir-277 stem loop): involved in, IDA (has input vimar; part of positive regulation of neuron apoptotic process) PMID:22570635
- mir-2a-1 (mir-2a-1 stem loop): involved in, IDA (has input rpr) PMID:17507927; IDA (has input grim; has input rpr) PMID:17893677
- mir-1006 (mir-1006 stem loop): involved in, IDA PMID:17589500
- mir-960 (mir-960 stem loop): involved in, IDA (has input smo; part of negative regulation of smoothened signaling pathway; has input cos; part of negative regulation of smoothened signaling pathway; has input fu) PMID:23385085
- mir-92a (mir-92a stem loop): involved in, IDA (has input Sirt2) PMID:28276426
- AGO1 (Argonaute-1): involved in, IDA PMID:25280104
- mir-8 (mir-8 stem loop): involved in, IDA (has input pan; part of negative regulation of canonical Wnt signaling pathway) PMID:18824696; IDA (has input Ser; part of negative regulation of Notch signaling pathway) PMID:21224847
- mir-2a-2 (mir-2a-2 stem loop): involved in, IDA (has input rpr) PMID:17507927; IDA (has input grim; has input rpr) PMID:17893677
- gw (gawky): involved in, IDA PMID:25280104; IEA

Identifier: GO:0035278
Synonyms: down regulation of translation involved in gene silencing by miRNA; down-regulation of translation involved in gene silencing by miRNA; downregulation of translation involved in gene silencing by miRNA; gene silencing by miRNA, negative regulation of translation; miRNA mediated inhibition of translation; negative regulation of translation involved in gene silencing by microRNA
Parent terms: is a negative regulation of translation; is a miRNA-mediated post-transcriptional gene silencing
